# HDL clearance

Organism: Homo sapiens
Source: miEAA, miRPathDB Reactome mature

microRNAs (1):
hsa-miR-3179
